Organism: Bos taurus
Source: Gene Ontology annotations
Aspect: biological process
Evidence codes: IEA electronic annotation

Genes annotated directly (1):
- GJA5 (gap junction protein alpha 5): involved in, IEA

GO term: regulation of bundle of His cell action potential
Any process that modulates the frequency, rate or extent of action potential creation, propagation or termination in a cardiac muscle cell of the bundle of His. This typically occurs via modulation of the activity or expression of voltage-gated ion channels.
Identifier: GO:0098905
Synonyms: regulation of bundle of His cardiac muscle cell action potential
Parent terms: is a regulation of cardiac muscle cell action potential
Regulates: regulates bundle of His cell action potential
